Organism: Drosophila melanogaster
Source: Gene Ontology annotations
Aspect: molecular function
Evidence codes: IDA direct assay; IGI genetic interaction; IPI physical interaction

Genes annotated directly (4):
- cv-2 (crossveinless 2): enables, IGI with botv PMID:18539121
- cv-d (crossveinless d): enables, IDA PMID:22573617
- magu (magu): enables, IDA PMID:20453847
- wg (wingless): enables, IPI with Cow PMID:25360738

GO term: heparan sulfate proteoglycan binding
Binding to a heparan sulfate proteoglycan, any proteoglycan containing heparan sulfate as the glycosaminoglycan carbohydrate unit.
Identifier: GO:0043395
Parent terms: is a proteoglycan binding
